Organism: Homo sapiens
Source: Enrichr library Rummagene signatures
Set type: gene sets mined from supplementary tables of open-access papers
Resource: https://rummagene.com/

Labelled up (524):
ABRACL, ABTB3, ACAT2, ACOT8, ACTB, ACTG1, ACTN1, ACTR3, AHCYL2, AK1, AK2, AKR1B1, ALG3, ANKRD22, ANKRD9, ANLN, ANXA1, ANXA3, APLNR, AREG, ARF3, ARG1, ARG2, ARID3A, ARL8B,
ARPC4, ARPP19, ARRB1, ASS1, AURKA, AURKB, AVIL, B3GALNT2, B3GNT8, B4GALT5, BACE2, BAG3, BAIAP2L1, BAK1, BCAM, BCL2A1, BCL2L11, BCL3, BDKRB2, BIN1, BLOC1S2, BMP7, BNC1, BPNT2, BRINP1,
BRMS1, C1GALT1, C1QTNF6, C2CD2L, CALM2, CALM3, CAPG, CAPN1, CARHSP1, CCDC141, CCDC167, CCL11, CCL13, CCL20, CCL21, CCL8, CCNA2, CCNB1, CCNB2, CD47, CDA, CDC34, CDC42EP3, CDCA2, CDCA3,
CDCP1, CDH3, CDK1, CDK17, CDV3, CEMIP2, CENPA, CENPE, CENPK, CENPN, CENPW, CEP19, CEP55, CEP78, CFL1, CHI3L1, CISD2, CITED4, CKAP2L, CKMT1A, CKMT1B, CLCA2, CLCF1, CNN2, CNN3,
COL27A1, COMTD1, CORO1A, COTL1, CPEB2, CPXM2, CRABP1, CRYL1, CSE1L, CSRP2, CSTB, CTH, CTHRC1, CTSA, CWH43, CXCL1, CXCL2, CXCL3, CYB5B, CYCS, CYP27B1, CYP51A1, DACT2, DCBLD1, DCBLD2,
DDX39A, DENND2C, DFFA, DIAPH3, DLGAP5, DNAJB1, DNAJB6, DNAJC15, DNASE1L1, DSC2, DSG3, DYNLL1, DYRK3, ECT2, EHBP1L1, EHD1, EIF2AK2, EIF4E, EIF5A, EIF5AL1, EIF6, ELF3, ELL2, ELOVL5, ENAH,
ENO1, EPHA2, EREG, ERO1A, ESM1, ETF1, ETHE1, EZH2, FABP3, FABP4, FAM162A, FAM20B, FAM32A, FAM89A, FANCD2, FBLIM1, FDFT1, FDPS, FHL3, FKBP10, FMNL2, FNDC1, FOS, FOSL1, FOXF1,
FSCN1, G3BP1, GAL, GAPDH, GARS1, GBE1, GCH1, GFRA2, GGCT, GJA1, GJB2, GJB6, GLO1, GNA12, GNA15, GNG12, GNG5, GNG5B, GOLT1B, GOT2, GPC1, GPR15LG, GPR65, GPRC5A, GPSM2,
GPT2, GPX1, GRB2, GRN, GSPT1, GSTP1, GUSB, H2AZ1, HBEGF, HDAC1, HELLS, HIF1A, HIKESHI, HK2, HMGCS1, HMOX2, HPRT1, HS3ST1, HSD17B2, HSPA4L, HSPA5, HSPA8, HSPH1, HYCC1, IER3,
IGFBP2, IL18, IL1A, IL1B, IL1RN, IMPDH1, INPP1, ISG20, ITGB6, IVL, JPT1, JUNB, KIF11, KIF20A, KIFC1, KLC1, KLF5, KLHL40, KLK10, KPNA2, KRT14, KRT17, KRT5, KRT6A, KRT6B,
KRT6C, LAD1, LDLR, LIMA1, LLGL1, LMNA, LMTK3, LNX2, LRP12, LRRC8A, LSM12, LXN, LYPLA1, LYZL1, LYZL2, MANF, MAP4K4, MAP7D1, MAPK14, MAPK6, MAPKAPK3, MAPRE1, MARCKS, MARCKSL1, MCM4,
MCM5, MCUB, MDFI, MICALL1, MID1, MIS18BP1, MKRN1, MKRN4P, MMP12, MMP28, MMP3, MMP9, MND1, MOB1A, MOCOS, MOV10, MPZL2, MRC2, MRPL55, MRPS12, MRPS17, MSN, MST1R, MTFR2, MTHFD1L,
MVD, MVK, MVP, MYBL2, MYH9, MYL6B, MYO1B, MYO5A, NDRG1, NECTIN1, NHERF1, NME1-NME2, NME2, NME2P1, NOCT, NOL6, NQO2, NSDHL, NT5DC2, NUCB2, NUDT21, NUDT5, NUF2, NUP50, NUP93,
NXT1, OPTN, ORAI2, OSTN, OTUB1, OVOL2, P2RX5, P2RY2, P3H4, P4HB, PBK, PBX3, PCLAF, PDLIM5, PFKP, PFN1, PGAM1, PGAM4, PGF, PGK1, PGM3, PHLDA1, PHLDA2, PITX1, PKM,
PKP1, PLA2G4A, PLAU, PLAUR, PLD1, PLEKHA4, PLIN3, PLK1, PLK2, PLPP2, PLVAP, PMVK, POLR1D, POLR3G, POLRMT, PPA1, PPARD, PPIC, PPIF, PPP2R1B, PPP2R2B, PRC1, PRKAR1A, PRSS12, PRSS23,
PRUNE1, PRXL2A, PSAT1, PSMG2, PSTPIP2, PTGFRN, PTGS2, PTHLH, PTTG1, PTTG2, PTTG3P, PVR, RAB10, RACGAP1, RAP1GDS1, RAP2B, RARRES1, REXO2, RGS4, RHCG, RHOQ, RND1, RNF122, RNF19B, RNH1,
RPL22L1, RPS6KA4, RRAS2, RRM2, RTN2, RTN4RL2, S100A11, S100A14, S100A16, S100A2, S100A8, S100A9, SAR1A, SAR1B, SAT1, SCD, SCLY, SCN1B, SDC4, SDF2L1, SEPTIN10, SERF1A, SERF1B, SERP1, SERPINB1,
SERPINB3, SERPINB4, SFN, SGK1, SH2D2A, SIPA1L2, SKA1, SKA3, SLC16A1, SLC17A7, SLC1A4, SLC2A1, SLC35F6, SLC43A3, SLC66A2, SLC6A8, SLC7A5, SLCO4A1, SMAGP, SMIM8, SMTNL2, SMYD2, SNAP29, SPC24, SPDL1,
SQLE, SQOR, SRGAP1, SRI, SRSF3, STAC, STAP2, STEAP1, STEAP1B, STIL, STMN4, SURF6, TAF13, TAGLN2, TBC1D30, TBC1D7, TCAF2, TCAF2C, TENM2, TFRC, TGM3, THBS4, TIMM22, TK1, TM4SF5,
TMEM171, TMEM40, TMEM45B, TMEM79, TMOD3, TMPRSS4, TMSB10, TMX3, TNFAIP3, TNFRSF10A, TNFRSF10B, TNFRSF10C, TNFRSF10D, TNFRSF12A, TPI1, TPM4, TPMT, TRAF5, TRAPPC2, TRPV3, TSC22D1, TSC22D2, TTR, TTYH2, TUBA1C,
TUBB, TUBB2A, TUBB3, TXN, TXNDC17, UBAP1, UBE2G2, UBE2N, UBE2NL, UBE2S, UBE2V2, UBFD1, UGP2, UPP1, VLDLR, VSNL1, WDR77, WNT10A, WNT5B, WWTR1, YWHAQ, YWHAZ, ZNF207, ZNF706

Gene set: PMC9388621-41598 2022 17111 MOESM4 ESM.xlsx-UP Overlapacuteandchronic M1-symbol
Study: PMC9388621
